GO term: mitochondrial mRNA surveillance
Species: Gallus gallus
Database: Gene Ontology annotations
Description: The set of processes involved in identifying and degrading messenger RNA (mRNA) within the mitochondrion.
Identifier: GO:0035946
Synonyms: mitochondrial aberrant RNA catabolic process; mitochondrial messenger RNA surveillance; mitochondrial mRNA quality control
Parent terms: is a mitochondrial mRNA catabolic process; is a mitochondrial RNA surveillance
Aspect: biological process
Evidence codes: IEA electronic annotation; ISS sequence or structural similarity

Genes annotated directly (1):
- SUPV3L1 (Suv3 like RNA helicase): involved in, IEA; ISS
